Relations of Homo sapiens PEBP4 in curated interaction databases, through Pathway Commons

PEBP4 interacts with AGO2 (BioGRID) [PMID 29955039]; AKT1 (IntAct) [PMID 19197339]; HNRNPM (IntAct/BioGRID) [PMID 30021884]; MAP2K1 (BIND/IntAct/BioGRID/HPRD) [PMID 15302887, 19197339]; RAF1 (BIND/IntAct/BioGRID) [PMID 15302887, 19197339].